# Autosomal recessive cerebellar ataxia-epilepsy-intellectual disability syndrome due to TUD deficiency ORPHA:404493

Organism: Homo sapiens
Source: Enrichr library Orphanet Augmented 2021
Set type: genes associated with a disease
Resource: http://www.orphadata.org/

Genes (101):
- STXBP3 (syntaxin binding protein 3)
- OSTF1 (osteoclast stimulating factor 1)
- SEPHS2 (selenophosphate synthetase 2)
- NT5C3A (5'-nucleotidase, cytosolic IIIA)
- PDCD10 (programmed cell death 10)
- ARFIP1 (ARF interacting protein 1)
- RNF13 (ring finger protein 13)
- ARPC3 (actin related protein 2/3 complex subunit 3)
- ABHD3 (abhydrolase domain containing 3, phospholipase)
- CASP5 (caspase 5)
- ABRACL (ABRA C-terminal like)
- UMAD1 (UBAP1-MVB12-associated (UMA) domain containing 1)
- CMTM6 (CKLF like MARVEL transmembrane domain containing 6)
- TRIM21 (tripartite motif containing 21)
- LMBRD1 (LMBR1 domain containing 1)
- TM9SF2 (transmembrane 9 superfamily member 2)
- MTHFS (methenyltetrahydrofolate synthetase)
- AFTPH (aftiphilin)
- RAB5IF (RAB5 interacting factor)
- GK (glycerol kinase)
- PLGRKT (plasminogen receptor with a C-terminal lysine)
- GSKIP (GSK3B interacting protein)
- HNRNPH2 (heterogeneous nuclear ribonucleoprotein H2)
- NXT2 (nuclear transport factor 2 like export factor 2)
- ARPC5 (actin related protein 2/3 complex subunit 5)
- ERP44 (endoplasmic reticulum protein 44)
- CASP3 (caspase 3)
- PPCS (phosphopantothenoylcysteine synthetase)
- VPS29 (VPS29 retromer complex component)
- SACM1L (SAC1 like phosphatidylinositide phosphatase)
- GTF2B (general transcription factor IIB)
- CHMP5 (charged multivesicular body protein 5)
- TALDO1 (transaldolase 1)
- CNOT8 (CCR4-NOT transcription complex subunit 8)
- CDKN2AIP (CDKN2A interacting protein)
- ABHD13 (abhydrolase domain containing 13)
- PRR13 (proline rich 13)
- WTAP (WT1 associated protein)
- M6PR (mannose-6-phosphate receptor, cation dependent)
- SYF2 (SYF2 pre-mRNA splicing factor)
- C1D (C1D nuclear receptor corepressor)
- TANK (TRAF family member associated NFKB activator)
- COMMD8 (COMM domain containing 8)
- TDP2 (tyrosyl-DNA phosphodiesterase 2)
- UBE2D1 (ubiquitin conjugating enzyme E2 D1)
- NRBF2 (nuclear receptor binding factor 2)
- GCH1 (GTP cyclohydrolase 1)
- SDCBP (syndecan binding protein)
- RAB5A (RAB5A, member RAS oncogene family)
- ACTR3 (actin related protein 3)
- MAT2B (methionine adenosyltransferase 2 non-catalytic beta subunit)
- YIPF1 (Yip1 domain family member 1)
- C6orf62 (chromosome 6 open reading frame 62)
- IFNGR1 (interferon gamma receptor 1)
- TMEM60 (transmembrane protein 60)
- VAMP7 (vesicle associated membrane protein 7)
- CD164 (CD164 molecule)
- MAD2L1BP (MAD2L1 binding protein)
- RAB9A (RAB9A, member RAS oncogene family)
- SELENOF (selenoprotein F)
- PSME1 (proteasome activator subunit 1)
- TSG101 (tumor susceptibility 101)
- NOP10 (NOP10 ribonucleoprotein)
- CAPZA1 (capping actin protein of muscle Z-line subunit alpha 1)
- RAMAC (RNA guanine-7 methyltransferase activating subunit)
- VPS26A (VPS26 retromer complex component A)
- SDHD (succinate dehydrogenase complex subunit D)
- DRAM2 (DNA damage regulated autophagy modulator 2)
- ABI1 (abl interactor 1)
- MED4 (mediator complex subunit 4)
- EAPP (E2F associated phosphoprotein)
- PNRC2 (proline rich nuclear receptor coactivator 2)
- RALB (RAS like proto-oncogene B)
- SFT2D1 (SFT2 domain containing 1)
- TXNDC12 (thioredoxin domain containing 12)
- GNG10 (G protein subunit gamma 10)
- ATP6V0E1 (ATPase H+ transporting V0 subunit e1)
- ZFAND6 (zinc finger AN1-type containing 6)
- RP2 (RP2 activator of ARL3 GTPase)
- CD58 (CD58 molecule)
- OSER1 (oxidative stress responsive serine rich 1)
- CHMP2B (charged multivesicular body protein 2B)
- PPP2R3C (protein phosphatase 2 regulatory subunit B''gamma)
- NMI (N-myc and STAT interactor)
- PLEKHF2 (pleckstrin homology and FYVE domain containing 2)
- CCDC28A (coiled-coil domain containing 28A)
- TMEM50A (transmembrane protein 50A)
- SNX2 (sorting nexin 2)
- LYSET (lysosomal enzyme trafficking factor)
- LYSMD3 (LysM domain containing 3)
- SLC35B3 (solute carrier family 35 member B3)
- MOB1A (MOB kinase activator 1A)
- CDC26 (cell division cycle 26)
- NCOA4 (nuclear receptor coactivator 4)
- SNAP23 (synaptosome associated protein 23)
- CIAO2A (cytosolic iron-sulfur assembly component 2A)
- HSD17B11 (hydroxysteroid 17-beta dehydrogenase 11)
- SNX6 (sorting nexin 6)
- NCK1 (NCK adaptor protein 1)
- THAP1 (THAP domain containing 1)
- MYL12B (myosin light chain 12B)
